Organism: Rattus norvegicus
Source: Alliance of Genome Resources disease annotations
Evidence codes: IEA electronic annotation

Associated genes (1):
- Myod1 (myogenic differentiation 1): implicated via orthology, IEA based on MYOD1 (Hsa)

Disease: congenital myopathy 17
A congenital myopathy that is characterized by hypotonia and respiratory insufficiency present at birth with associated with high diaphragmatic dome on imaging and that has material basis in homozygous mutation in the MYOD1 gene on chromosome 11p15.
Identifier: DOID:0081349
Synonyms: CMYO17; CMYP17; congenital myopathy with diaphragmatic defects, respiratory insufficiency, and dysmorphic facies; MYOD1-RELATED CONDITION; MYODRIF; MYOPATHY, CONGENITAL, DUE TO MYOD1 DEFICIENCY
Parent terms: is a autosomal recessive disease; is a congenital myopathy; is a respiratory failure; is a Facies
